Organism: Homo sapiens
Source: MSigDB 2026.2.Hs, GO biological process

Members (713):
CHPT1, PIKFYVE, HSD17B11, RAB38, GPER1, CERS1, DGKD, GGTLC3, CERS6, CDS2, AGPAT3, MIR766, PECR, CYP4F22, DEGS1, LIAS, PCK1, SCAP, SNAI1, TECR, TECRL, AKT1, ACSS3, B4GALT4, FLVCR1,
LIPC, G6PD, GNPAT, CHKA, CYP27B1, FABP3, PDSS2, PDK4, IMPA2, AGPAT5, ALDH1A3, FAM120A, ACACB, GPX4, EDN2, ST8SIA3, PLAA, AGMO, NUS1, GPAT4, MCAT, PLCG2, AKR1B1, ACAA2, SPTLC2,
FABP5, MTMR12, PPM1L, FUT1, TBXAS1, ACSM2B, SYNJ1, GGT1, NR1H4, PLPP6, OCRL, ERLIN1, IGFBP7, MBOAT7, SGMS2, SELENOI, PIP4K2A, ST3GAL2, IDI2, MTMR2, ARV1, PIGL, PRKD2, CPNE7, PIK3C2A,
ABHD4, PIGQ, PIGK, SCARB1, KLHL25, PIGB, ALOX12B, MIR204, LHB, ST8SIA4, CERS2, FIG4, ACSS2, GLYATL2, SDR42E1, INPP5K, ACOT7, ACACA, TMX1, SRD5A1, GGTA1, MIR132, HMGCLL1, CHAT, FUT4,
ST8SIA5, GGCX, PNLIPRP3, NSDHL, PLD2, ORMDL2, A4GALT, PI4K2B, MLXIPL, CRPPA, CYP2C9, LPCAT2, GSTP1, KDSR, CYP3A4, APOC1, CBR4, SIRT3, DHCR7, APOC3, CDS1, HMGCL, MTMR6, MIR96, ST6GALNAC4,
GGT5, GSTM1, PCYT1A, HSD17B1, DPM1, PIK3CB, GCDH, HSD3B1, FASN, ABCA3, HSD17B4, ABHD5, HSD17B8, GSTM4, SREBF1, PITPNM1, RBP1, ST8SIA2, LPCAT4, PIGH, SMPD4, GGT3P, PRMT3, PIP4K2C, MTMR9,
FADS2, SRD5A3, CHLSN, DHRS3, GNAI1, MVD, PTGS1, KPNB1, SCCPDH, DHRS7B, RPTOR, PCTP, JMJD1C, IDI1, PIGG, TNF, ALOX15, PTGS2, SORBS1, ABCA2, ACOT4, PEMT, CPNE3, HMGCR, SIGMAR1,
SMPD1, KAT2B, LPIN3, PIGP, HACD1, ELOVL1, MIR206, CERT1, GAL3ST2, AVIL, MIR342, SPTSSB, ACOT8, FADS2B, PLCH2, PLIN5, PIP4K2B, ASAH2, AGPAT2, ACP6, HSD17B13, WNT4, PIGC, DHRS9, ACAT1,
SCD, EFR3A, BMP5, FAM120A2P, BMP2, SPHK1, MIR548P, RPE65, INPP5J, DGKE, PGAP2, PIK3C3, CEPT1, INPP5E, PLA2G6, PIK3C2G, DHCR24, PRKAA2, CREB1, PIPSL, CYP11B2, PIK3CA, KIF12, DPM3, GPLD1,
DEGS2, HTR2A, ABCC1, PIGV, ACADVL, CGA, RDH8, PLA2G4A, CNEP1R1, SRD5A2, HSD17B2, TMEM68, ACSM4, ACSM6, ACSS1, GPAT2, UGCG, ALOXE3, PI4KAP2, PIK3C2B, CYP1A2, CBR1, IMPA1, BECN1, ITPKA,
B4GALT5, GBA1, PIGN, ELOVL6, PDGFB, ABCG1, AVP, FUT2, CYP11A1, ETNK2, ORMDL1, CYP2C8, MAPK1, ACSL5, MOGAT2, TMEM150A, CHKB, APOE, DOLK, PCYT2, MIR30C1, SYNJ2, CRLS1, PLEKHA1, PIGZ,
AWAT2, SIK1, LCLAT1, APOA2, LPCAT1, UVRAG, APOA4, ABCD3, SRSF1, ATM, ENPP7, HACD3, SEC14L2, PAQR4, COQ2, CYP2E1, DECR2, SLC27A2, CLN8, ERLIN2, DHRS11, HTR2C, MTOR, ACSL1, MC2R,
DPM2, CYP1A1, IFNG, GPAA1, ABCG4, PIGX, ST3GAL4, PLD1, GAL3ST3, EIF6, ACSM3, ALOX12, TTC7A, DGKQ, ACSM1, ORMDL3, ADM, SREBF2, DOLPP1, CYP19A1, AOX1, ABHD2, PIBF1, MFSD2B, EBP,
PIGU, CLN3, PTGES3, MLYCD, PNLIPRP1, LSS, GBA2, MTMR7, ACER2, MVK, ALOX5, MTMR14, MIR98, NDUFAB1, INSIG1, GPAT3, ACSM5, HSD17B3, AGPAT4, PITPNC1, PLA2G3, TAMM41, GGT6, CAPN2, LIPT2,
PAM, PI4K2A, MLST8, MID1IP1, APOA5, PRKACA, PTGIS, DGKG, ITPKB, TM9SF2, PIGM, ACADL, SLC44A3, BRCA1, PDSS1, ASAH1, CSNK1G2, MIR1-1, AGK, FA2H, ETNK1, CERS5, MBOAT1, PTGES, ALDH1A2,
SNAI2, CD74, FUT6, ELOVL5, DHDDS, INPP5D, FDFT1, PPT1, PLA2G10, CYP2R1, ST8SIA1, POMC, DHRSX, PEX7, SLC44A5, ELOVL7, INS, ABHD3, PLA2G15, APOC2, PGAP4, MBTPS1, ST3GAL3, PIGW, ANGPTL4,
SLC27A1, ST3GAL1, LTC4S, UGT8, CACNA1H, SPNS2, ACSM2A, INPP4A, SIRT1, LIPI, EFR3B, MTM1, GIP, B3GALT4, ZBTB20, IL1B, MECR, LPCAT3, DCAF5, SLC30A5, HTR2B, INPPL1, DGKZ, FDPS, PIGY,
PIK3R3, ST3GAL5, SIRT2, CYP21A2, SBF1, CYP7A1, FBXW7, PRKD3, MIF, C3, AKR1B15, PIGA, A3GALT2, PIK3CD, HSD3B7, MFSD2A, PLD6, MBTPS2, ACER3, FANCD2OS, DKK3, PRKD1, ACSBG2, CLCN2, PRKAA1,
SPHK2, CERK, INPP5F, STARD10, PNPLA3, PTPRQ, NR5A1, PAQR3, ACER1, ELOVL2, GSTM2, GPRC6A, DAB2, HYCC2, FGF1, OXSM, AKR1C3, PLSCR1, FGFR4, QKI, PMVK, FAXDC2, GLTP, WDTC1, PIGF,
HSD17B6, LPIN1, SLC44A4, MOGAT1, CYP51A1, FUT9, OLAH, PEDS1, PROX1, BGLAP, GPIHBP1, B4GALNT1, DGKH, FDXR, MPPE1, DGAT2, B3GALNT1, DKKL1, ACSL6, PTDSS2, XBP1, FITM1, PLA2G1B, GGTLC1, TSPO,
VAPA, CEACAM1, CDIPT, ELOVL4, ABHD8, TLCD3B, SAMD8, SLC44A1, THRSP, LCAT, CPNE1, PLEKHA3, PTGDS, DGKA, DGKI, PRKCD, ALDH1A1, PIGT, BCKDK, PITPNM3, NR0B1, ELOVL3, ATG14, PI4KB, COP1,
CHP1, RDH10, PRKAG2, CYP2D6, RICTOR, PGAP3, ACSL3, GGPS1, DGAT1, NR5A2, PNPLA8, CTDNEP1, MIR9-1, EDN1, PTGES2, CREBL2, HDHD5, HYCC1, PTDSS1, AVPR1A, AACS, ABCD2, HMGCS1, CARTPT, ALOX15B,
MTMR3, ST6GALNAC3, HSD3B2, GAL3ST4, PIP5KL1, BCO1, B4GALT6, PIK3CG, LBR, PNLIPRP2, SCP2, GPAM, AQP8, ST3GAL6, LPGAT1, ACLY, MIR185, CERS4, BMX, PCYT1B, CES1, SC5D, AGPAT1, HSD17B7, HSD17B12,
INSIG2, ITPKC, ABCG2, GBGT1, PI4KA, MARCHF6, PITPNM2, IP6K2, SPTLC3, APOA1, ASXL3, MIR182, PNPLA2, CERS3, UBR4, HPGD, STARD7, HMGCS2, PDGFA, GGTLC2, PLCE1, LDLR, NR1D1, CYP27A1, ABCD1,
ABHD1, PLA2G4C, ABCA8, GAL3ST1, IP6K3, FSHB, PTPMT1, TM7SF2, CH25H, PPARA, RUFY1, MIR29B1, PNPLA1, PIK3R4, IP6K1, AGPS, NR1H2, POR, PRLR, TRIB3, ISYNA1, B3GNT5, DAGLB, PLEKHA4, FGF19,
NME1, ACSF3, LARGE1, SPTSSA, ST6GALNAC5, MIR33A, EHHADH, GFI1, LIPH, PPT2, H6PD, LPL, FADS1, PTEN, HACD2, NPC1L1, ACSBG1, SMPD2, TTC7B, ST8SIA6, EGR1, CTHRC1, PGS1, REST, FAR1,
VAC14, CPNE6, ABHD6, NR1H3, FAR2, AWAT1, SCD5, SPTLC1, CYP11B1, OSBP, STAR, PLEKHA8, MSMO1, CWH43, PIGS, LPIN2, PIP5K1B, HACD4, TMEM135, GPR146, ASAH2B, BMP6, GGT7, SIRT4, MTMR1,
DGKB, PIGO, GK, SERPINA6, PLAAT3, SQLE, HPGDS, PIP5K1C, NFKB1, GGT2P, MOGAT3, ACSL4, STARD4, DGKK, DGAT2L6, KAT5, SLC44A2, PISD, SLC45A3, PNLIP, MED1, SMG1, FADS3, PPARD, INPP4B,
LIPG, TPTE2, CYP24A1, MTMR4, SGMS1, SDR42E2, PRXL2B, ST6GALNAC6, SACM1L, HTD2, CYP17A1, PIP5K1A, PIK3R1

Gene list: GOBP_LIPID_BIOSYNTHETIC_PROCESS
lipid biosynthetic process
Exact source: GO:0008610
